Organism: Homo sapiens
Source: ChEA3 tissue library, pancreas
Content: genes co-expressed with the factor in samples of this tissue

Co-expressed genes (300):
MS4A4E, REXO1L3P, FAM8A2P, HDGFL1, CICP19, RP11-19P22.7, ELOA2, LPAL2, FLYWCH1P1, RP11-564C4.4, PRKACG, TMEM107, AMDHD1, RP11-56P9.10, SPAG11A, ADAM6, SPDYE15, DUX4L46, RP5-947P14.2, DUX4L33, RP11-395C17.1, FAM90A12, PABIR3, SPPL2C, RP11-15B24.3,
VPREB1, GPR31, KRTAP10-5, FAM231A, REXO1L8P, METTL21A, PRM2, GRAMD4P1, GDF2, NPAP1P6, ANHX, ADCY9, AC114783.1, GARIN3, RP11-775L16.1, RP11-823P9.3, RILPL2, RP11-766F14.2, PATE2, AC010141.6, DUX4L16, BBS5, TTI2, FAM166AP10, RP11-192H23.4,
MICA, LELP1, ST8SIA1, AC005034.2, HTR3D, TAF1D, MYOD1, SACK1A, NANOS2, PTCH2, SLC38A9, C15orf40, AC103564.6, FAM197Y8, NUGGC, RP11-52B19.8, SLC22A20P, CES3, DMRTB1, CKBP1, LA16C-60G3.7, OSBPL10, CSKMT, CLEC18A, CLEC4E,
RNASE10, SAPCD2P1, RP11-536C10.14, OR4D11, RIMBP3, FKRP, DUX4L4, RP11-583F24.4, ADAMTS17, USP17L9P, MRGPRX3, CNN2P7, OR4S1, CTC1, GAS2L1P1, AC009947.2, SOX14, TSSC2, POM121L12, CICP26, LINC02898, AC130709.1, RP11-347H15.6, ASB10, BLTP3A,
RP11-74K11.1, DUX4L19, AC009299.4, SPATA31D4, DRD5P2, FCGR2A, UBQLN4P2, AQP7, KIR3DX1, PLLP, RP11-546B8.6, CICP4, ACTL7B, LILRP2, OR4C48P, KRTAP10-9, REXO1L2P, DUX4L18, ELK1P1, FAM90A10, GTF2IP13, SAPCD2P4, LRRTM4, BCAR1P1, FOXN4,
RP3-359N14.1, EVX2, DUX4L26, AC008132.13, KRT84, DACT3, KCNE1, SAMD13, ARGFXP1, GSG1L, RP11-162O12.1, WBP1LP1, RP11-285M22.2, RP11-358N4.3, CICP1, MAPK9, OPN1LW, CLEC18C, FOXN1, FEM1A, MTCO1P1, REXO1L1P, C4BPB, NDUFB1, NKAIN1P1,
ST6GALNAC2P1, S1PR3, H4C16, LYZL6, ELOA3DP, SUCLG2P4, TPRX2, RP11-10O17.1, RP11-81M19.1, RP11-419C19.1, VENTXP5, RP11-554D14.1, GPR139, KRT71, CICP20, ARL17A, MED9, MAS1LP1, NOBOX, AC007322.7, TLX2, CSPG4P4Y, CABP1, DNM1P34, RP11-505K1.1,
LRIT1, BX004987.1, RP11-313I2.5, TTTY25P, FYB2, LRRC3B, KRTAP2-1, MRPS5, ACOT11, RP11-20B24.3, KRT3, PPP1R26P3, GS1-388B5.6, SYNPO2L, STARP1, CSPG4P10, CTB-25J19.1, RP11-483E23.4, GARRE1, MS4A6A, POTEB3, ELOA3P, GU182352.1, AC079355.1, SMG1P7,
RP11-427G18.1, DUX4L17, PLA2G2F, CICP9, RNFT2, AZGP1P1, GOSR1, LRTM2, MYO15A, RP11-1023L17.2, SIRPB1, CDH16, AC017081.1, AC017081.3, OPN4, CCND3P2, OR4B1, OR2M3, CYP4F9P, ADAMTS7P1, TIMM23B, RP11-395L14.13, KLHL33, LILRB5, CFAP74,
LPO, HNRNPA1P40, KLK3, RP11-93K22.7, CTC-280C13.1, DEFT1P, AF238378.7, RP11-74M13.4, GAPDHP53, SLC7A15P, EML2, TSPY3, TNRC18P2, NDUFB8P1, NPAP1P7, OR2T7, C1QTNF9, C12orf60, FAM197Y4, ANKLE1, AF003529.2, TTC7B, KNCN, CSHL1, WDR31,
RP11-419C19.3, ABHD17AP7, PRB4, MRGPRX4, KIR3DL3, RP5-1000K24.2, CCDC27, ZAN, ADGRD2, RP11-69H7.2, GOLGA8DP, ACSM2A, SLC35G4, OR11A1, MTO1, PRR30, FAM90A13, PHKG1P1, FAM90A24, PRMT8, KIN, FAM90A23, DNAH17, SPZ1, CACNB4,
PSMB11, DEFB118, DNAJB8, RASEF, TBC1D29P, ZFPM2, BCRP2, CTD-2302A16.2, ABC7-42404400C24.1, ARAFP2, TSPY2, TOR1AIP2, OTOG, NPAP1P4, BIN2P2, PIGL, TRO, RP11-308D16.2, PLEKHD1, MFRP, PPP1R26P5, SPATA31A7, AC118758.1, CHRNA7, POTEC

Transcription factor: TBPL2 (TATA-box binding protein like 2)
